# nuclear pore cytoplasmic filaments

Organism: Rattus norvegicus
Source: Gene Ontology annotations
Aspect: cellular component
Evidence codes: IBA biological aspect of ancestor; IDA direct assay; IEA electronic annotation; ISO sequence orthology

Filamentous extensions on cytoplasmic face of the nuclear pore complex (NPC). In S. cerevisiae, Nup159p, Nup82p, and Nup42p contribute to the cytoplasmic filaments. In vertebrates, Nup358 is a major component.

Genes annotated directly (5):
- Rangap1 (RAN GTPase activating protein 1): part of, IDA PMID:8978815
- Ranbp2 (RAN binding protein 2): part of, IDA PMID:7775481; IEA; ISO
- Gle1l1 (GLE1 RNA export mediator like 1): part of, IBA
- Nup98 (nucleoporin 98 and 96 precursor): part of, IBA
- Gle1 (GLE1 RNA export mediator): part of, IBA

Identifier: GO:0044614
Synonyms: cytoplasmic fibers of the NPC; cytoplasmic fibers of the nuclear pore complex
Parent terms: is a nuclear protein-containing complex; part of nuclear pore
